Organism: Homo sapiens
Source: Probes & Drugs

Targets (5):
- AURKA (aurora kinase A): cellular pActivity 6.51
- CDK2 (cyclin dependent kinase 2): cellular pActivity 6.96
- CCNE1 (cyclin E1): cellular pActivity 6.9
- GRK2 (G protein-coupled receptor kinase 2): cellular pActivity 8.34
- CDK3 (cyclin dependent kinase 3): cellular pActivity 6.9

Compound: PD081169
